# monoatomic anion transmembrane transporter activity

Organism: Rattus norvegicus
Source: Gene Ontology annotations
Aspect: molecular function
Evidence codes: IDA direct assay; IEA electronic annotation; ISO sequence orthology

Enables the transfer of a negatively charged ion from one side of a membrane to the other.

Genes annotated directly (4):
- Slc26a11 (solute carrier family 26 member 11): enables, IEA; ISO
- Slc1a2 (solute carrier family 1 member 2): enables, ISO
- Slc1a6 (solute carrier family 1 member 6): enables, IDA PMID:11950769
- Slc1a7 (solute carrier family 1 member 7): enables, ISO

Genes annotated directly: enables, IEA (9):
Slc4a1, Slc4a10, Slc4a2, Slc4a3, Slc4a4, Slc4a5, Slc4a7, Slc4a8, Slc4a9

Further genes annotated to more specific terms (130):
AABR07051831.1, Ano1, Ano10, Ano2, Ano4, Ano5, Ano6, Ano7, Ano8, Ano9, Aqp6, Best1, Best2, Best3, Best4, Bsnd, Cftr, Chgb, Clca1, Clca2, Clca4, Clca4l, Clca5, Clcc1, Clcn1,
Clcn2, Clcn3, Clcn4, Clcn5, Clcn6, Clcn7, Clcnka, Clcnkb, Clic1, Clic2, Clic3, Clic4, Clic5, Clic6, Clns1a, Gabra1, Gabra2, Gabra3, Gabra5, Gabra6, Gabrb1, Gabrb2, Gabrb3, Gabrd, Gabre,
Gabrg2, Gabrg3, Gabrp, Gabrq, Gabrr1, Gabrr2, Gabrr3, Glra1, Glra2, Glra3, Glra4, Glrb, Gphra, Lrrc8a, Lrrc8b, Lrrc8c, Lrrc8d, Lrrc8e, Mcoln1, Mcoln3, Mfsd8, Oca2, P2rx5, Pacc1, Panx1,
Slc12a1, Slc12a2, Slc12a3, Slc12a4, Slc12a5, Slc12a6, Slc12a7, Slc12a8, Slc12a9, Slc13a1, Slc17a3, Slc17a6, Slc17a7, Slc17a8, Slc18a1, Slc18a2, Slc19a1, Slc1a1, Slc1a4, Slc22a1, Slc22a3, Slc25a14, Slc25a27, Slc26a1, Slc26a10,
Slc26a2, Slc26a3, Slc26a4, Slc26a5, Slc26a6, Slc26a7, Slc26a8, Slc26a9, Slc39a14, Slc5a5, Slc5a6, Slc6a1, Slc6a11, Slc6a12, Slc6a13, Slc6a18, Slc6a2, Slc6a3, Slc6a4, Slc6a6, Slc6a8, Tmc4, Tmem87a, Ttyh1, Ttyh2,
Ttyh3, Ucp2, Vdac1, Vdac2, Vdac3

Identifier: GO:0008509
Synonyms: anion transporter activity
Parent terms: is a monoatomic ion transmembrane transporter activity
Child terms with annotated genes: monoatomic anion channel activity (94); folate:monoatomic anion antiporter activity (1); chloride transmembrane transporter activity (117); iodide transmembrane transporter activity (5); monoatomic anion:monoatomic cation symporter activity (26); bicarbonate:monoatomic anion antiporter activity (16); fluoride transmembrane transporter activity (1)
